PMC10743592__F3
Homo sapiens, Harmonizome dataset PFOCR Pathway Figure Associations 2024

Presentation of association between apoptosis and necroptosis (Pathway Figure Optical Character Recognition, )

Study: PMC10743592
Link: https://pfocr.wikipathways.org/figures/PMC10743592__F3.html
Set type: pathway
Association: protein-pathway associations extracted from figures in published literature
Measurement: association by literature curation

Genes (8):
BAX, BCL2, BID, FADD, MLKL, RIPK1, RIPK3, TRADD
